Macrophages-dendritic CD163+ cell, Lung
Mus musculus, CellMarker 2.0

Papers: Short-term exposure to intermittent hypoxia leads to changes in gene expression seen in chronic pulmonary disease. eLife 2021 (PMID 33599610)
Tissue: Lung
Condition: normal

Marker genes (2):
- Cd14 (CD14 antigen): experiment (PMID 33599610)
- Cd163 (CD163 antigen): experiment (PMID 33599610)
